phosphatidylinositol-3,5-bisphosphate binding
Xenopus laevis, Gene Ontology annotations

Binding to phosphatidylinositol-3,5-bisphosphate, a derivative of phosphatidylinositol in which the inositol ring is phosphorylated at the 3' and 5' positions.

Identifier: GO:0080025
Synonyms: PtdIns(3,5)P2 binding
Parent terms: is a phosphatidylinositol phosphate binding; is a phosphatidylinositol bisphosphate binding
Aspect: molecular function
Evidence codes: IEA electronic annotation; ISS sequence or structural similarity

Genes annotated directly (1):
- snx14.L (sorting nexin 14 L homeolog): enables, IEA

Genes annotated directly: enables, ISS (5):
clvs1.L rag2.S wdr45b.S wipi1.S wipi2.L
